GO term: endoplasmic reticulum tubular network formation
Species: Sus scrofa
Database: Gene Ontology annotations
Description: The aggregation, arrangement and bonding together of a set of components to form the endoplasmic reticulum (ER) tubular network. The ER tubular network is the ER part that comprises the membranes with high curvature in cross-section.
Identifier: GO:0071787
Synonyms: endoplasmic reticulum tubular network assembly; ER tubular network assembly; ER tubular network formation
Parent terms: is a cellular component assembly; is a endoplasmic reticulum tubular network organization
Aspect: biological process
Evidence codes: IBA biological aspect of ancestor; IEA electronic annotation

Genes annotated directly (3):
- RTN4 (reticulon 4): involved in, IBA; IEA
- ZFYVE27 (zinc finger FYVE-type containing 27): involved in, IEA; IBA
- RTN2 (reticulon 2): involved in, IBA
